vanadium ion transport (GO:0015676)
Mus musculus, miEAA, GO Annotations indirect mature

microRNAs (17):
mmu-miR-1193-5p, mmu-miR-132-3p, mmu-miR-15a-5p, mmu-miR-1839-5p, mmu-miR-1967, mmu-miR-212-3p, mmu-miR-298-5p, mmu-miR-329-3p, mmu-miR-362-3p, mmu-miR-379-5p, mmu-miR-466f-3p, mmu-miR-466i-3p, mmu-miR-467f, mmu-miR-582-5p, mmu-miR-669f-3p, mmu-miR-709, mmu-miR-804
